Set: low-density lipoprotein particle
Species: Homo sapiens
Database: Harmonizome dataset GO Cellular Component Annotations 2015
Description: A lipoprotein particle, rich in cholesterol esters and low in triglycerides that is typically composed of APOB100 and APOE and has a density of 1.02-1.06 g/ml and a diameter of between 20-25 nm. LDL particles are formed from VLDL particles (via IDL) by the loss of triglyceride and gain of cholesterol ester. They transport endogenous cholesterol (and to some extent triglycerides) from peripheral tissues back to the liver. (Gene Ontology, GO_0034362)
Link: http://amigo.geneontology.org/amigo/term/GO:0034362
Set type: cellular component

Genes (14):
LDLR, APOA5, PLA2G7, APOBR, APOM, APOO, APOB, SORL1, LSR, APOC2, SELENOS, APOF, MSR1, APOE
